Organism: Gallus gallus
Source: Gene Ontology annotations
Aspect: biological process
Evidence codes: IBA biological aspect of ancestor; IEA electronic annotation

Genes annotated directly (3):
- TET2 (tet methylcytosine dioxygenase 2): involved in, IEA
- TOX (thymocyte selection associated high mobility group box): involved in, IBA
- ZFPM1 (zinc finger protein, FOG family member 1): involved in, IEA

Further genes annotated to more specific terms (149):
- A0A8V0XN35
- A0A8V0XY91
- A0A8V0YTA4
- A0A8V0YZ20
- A0A8V0YZA1
- A0A8V0YZN7
- A0A8V0YZP4
- A0A8V0YZS7
- A0A8V0YZX2
- A0A8V0YZX3
- A0A8V0Z0H2
- A0A8V0Z0Z1
- A0A8V0Z212
- A0A8V0Z6S0
- A0A8V0Z7M0
- ADAM17 (ADAM metallopeptidase domain 17)
- ADGRG3 (adhesion G protein-coupled receptor G3)
- ANXA1 (annexin A1)
- APP (amyloid beta precursor protein)
- ARID3C (AT-rich interaction domain 3C)
- ASCL2 (achaete-scute family bHLH transcription factor 2)
- ATF2 (activating transcription factor 2)
- BAP1 (BRCA1 associated protein 1)
- BATF3 (basic leucine zipper ATF-like transcription factor 3)
- BCL6 (BCL6 transcription repressor)
- BMP2 (bone morphogenetic protein 2)
- BMP4 (bone morphogenetic protein 4)
- CAMK4 (calcium/calmodulin dependent protein kinase IV)
- CASP8 (caspase 8)
- CD28 (CD28 molecule)
- CD3D (CD3 delta subunit of T-cell receptor complex)
- CD3E (CD3 epsilon subunit of T-cell receptor complex)
- CD79B (CD79b molecule)
- CD81 (CD81 molecule)
- CD8A (CD8A molecule)
- CDH17 (cadherin 17)
- CEBPA (CCAAT/enhancer binding protein alpha)
- CHD7 (chromodomain helicase DNA binding protein 7)
- CSF1 (colony stimulating factor 1)
- CSF1R (colony stimulating factor 1 receptor)
- CSF3 (colony stimulating factor 3)
- DCSTAMP (dendrocyte expressed seven transmembrane protein)
- DLL4 (delta like canonical Notch ligand 4)
- EFNA2 (ephrin A2)
- ENTPD7 (ectonucleoside triphosphate diphosphohydrolase 7)
- EOMES (eomesodermin)
- EPHA2 (EPH receptor A2)
- FADD (Fas associated via death domain)
- FARP2 (FERM, ARH/RhoGEF and pleckstrin domain protein 2)
- FLT3 (fms related tyrosine kinase 3)
- FOXN1 (forkhead box N1)
- FOXP1 (forkhead box P1)
- GAB2 (GRB2 associated binding protein 2)
- GAS6 (growth arrest specific 6)
- GATA2 (GATA binding protein 2)
- GATA3 (GATA binding protein 3)
- GLI3 (GLI family zinc finger 3)
- GLO1 (glyoxalase I)
- GPHRB (golgi pH regulator B)
- HDAC4 (histone deacetylase 4)
- IKZF1 (IKAROS family zinc finger 1)
- IKZF3 (IKAROS family zinc finger 3)
- IL10 (interleukin 10)
- IL12B (interleukin 12B)
- IL15 (interleukin 15)
- IL31RA (interleukin 31 receptor A)
- IL33R (interleukin 33 receptor)
- INFG (interferon gamma)
- IREB2 (iron responsive element binding protein 2)
- IRF4 (interferon regulatory factor 4)
- IRF8 (interferon regulatory factor 8)
- ITGA9 (integrin subunit alpha 9)
- ITGB1 (integrin subunit beta 1)
- ITK (IL2 inducible T-cell kinase)
- JAG2 (jagged canonical Notch ligand 2)
- JAGN1 (jagunal homolog 1)
- KDM1A (lysine demethylase 1A)
- KIT (KIT proto-oncogene, receptor tyrosine kinase)
- KMT2A (lysine methyltransferase 2A)
- LBR (lamin B receptor)
- LCK (LCK proto-oncogene, Src family tyrosine kinase)
- LECT2
- LEPR (leptin receptor)
- LFNG (LFNG O-fucosylpeptide 3-beta-N-acetylglucosaminyltransferase)
- LMBR1L (limb development membrane protein 1 like)
- LOC100857817 (T-cell surface glycoprotein CD8 alpha chain-like)
- LOC107049158 (T-cell surface glycoprotein CD8 alpha chain-like)
- LOC107049168 (T-cell surface glycoprotein CD8 alpha chain-like)
- LOC107053306 (T-cell surface glycoprotein CD8 alpha chain-like)
- LOC107053324 (T-cell surface glycoprotein CD8 alpha chain-like)
- LOC121106473 (T-cell surface glycoprotein CD8 alpha chain-like)
- LOC121106480 (T-cell surface glycoprotein CD8 alpha chain-like)
- LOC121110775 (T-cell surface glycoprotein CD8 alpha chain-like)
- LOC121110778 (T-cell surface glycoprotein CD8 alpha chain-like)
- LOC121113232 (T-cell surface glycoprotein CD8 alpha chain-like)
- LOC121113234 (T-cell surface glycoprotein CD8 alpha chain-like)
- LOC124416945 (T-cell surface glycoprotein CD8 alpha chain-like)
- LOC124417056 (T-cell surface glycoprotein CD8 alpha chain-like)
- MTOR (mechanistic target of rapamycin)
- MYB (MYB proto-oncogene, transcription factor)
- MYH9 (myosin, heavy chain 9, non-muscle)
- NFIL3 (nuclear factor, interleukin 3 regulated)
- NFKBIZ (NFKB inhibitor zeta)
- NHEJ1 (non-homologous end joining factor 1)
- NR3C1 (nuclear receptor subfamily 3 group C member 1)
- OCSTAMP (osteoclast stimulatory transmembrane protein)
- P2RX5 (purinergic receptor P2X 5)
- PDE1B (phosphodiesterase 1B)
- PDP2 (pyruvate dehyrogenase phosphatase catalytic subunit 2)
- PIK3R1 (phosphoinositide-3-kinase regulatory subunit 1)
- PRR7 (proline rich 7, synaptic)
- PTPRC (protein tyrosine phosphatase, receptor type C)
- QKI (QKI, KH domain containing RNA binding)
- RABL3 (RAB, member of RAS oncogene family like 3)
- RAG1 (recombination activating 1)
- RAG2 (recombination activating gene 2)
- RELA (RELA proto-oncogene, NF-kB subunit)
- RHOH (ras homolog family member H)
- RSAD2 (radical S-adenosyl methionine domain containing 2)
- RUNX1 (runt-related transcription factor 1)
- RXRA (retinoid X receptor alpha)
- SBNO2 (strawberry notch homolog 2)
- SH2D6 (SH2 domain containing 6)
- SH3PXD2A (SH3 and PX domains 2A)
- SHH (sonic hedgehog)
- SIRT1 (sirtuin 1)
- SLC4A2 (solute carrier family 4 member 2)
- SMC4 (structural maintenance of chromosomes 4)
- SRP54 (signal recognition particle 54)
- STAT4 (signal transducer and activator of transcription 4)
- TBX21 (T-box transcription factor 21)
- TFRC (transferrin receptor)
- THEMIS (thymocyte selection associated)
- THOC5 (THO complex 5)
- TNFRSF11A (TNF receptor superfamily member 11a)
- TNFSF11 (tumor necrosis factor superfamily member 11)
- TNFSF8 (tumor necrosis factor superfamily member 8)
- TOP2B (topoisomerase (DNA) II beta)
- TPD52 (tumor protein D52)
- TRAF6 (TNF receptor associated factor 6)
- TRPM2 (transient receptor potential cation channel subfamily M member 2)
- USP44 (ubiquitin specific peptidase 44)
- VPS54 (VPS54 subunit of GARP complex)
- WISP1 (WNT1 inducible signaling pathway protein 1)
- YY2 (YY2 transcription factor)
- ZBTB46 (zinc finger and BTB domain containing 46)
- ZBTB7B (zinc finger and BTB domain containing 7B)
- ZFP36L2 (ZFP36 like 2 zinc finger CCCH-type)
- ZNF131 (zinc finger protein 131)

GO term: leukocyte differentiation
The process in which a relatively unspecialized hemopoietic precursor cell acquires the specialized features of a leukocyte. A leukocyte is an achromatic cell of the myeloid or lymphoid lineages capable of ameboid movement, found in blood or other tissue.
Identifier: GO:0002521
Synonyms: immune cell differentiation; leucocyte differentiation
Parent terms: is a cell differentiation; part of hemopoiesis
Child terms with annotated genes: myeloid leukocyte differentiation (55); mononuclear cell differentiation (118)
